Gene list: cytoplasmic part (part 1 of 3)
Species: Homo sapiens
Database: Harmonizome dataset LOCATE Predicted Protein Localization Annotations
Description: Any constituent part of the cytoplasm, all of the contents of a cell excluding the plasma membrane and nucleus, but including other subcellular structures. (Gene Ontology, GO_0044444)
Link: http://locate.imb.uq.edu.au/searchpages/HumanGO:0044444.shtml
Set type: cellular component
Association: protein-cellular component associations by sequence similarity to localization sequences
Measurement: association by computational motif search

Genes (7697):
A1BG, A2M, A2ML1, A3GALT2, A4GALT, AACS, AADAC, AADACL2, AADACL3, AADACL4, AADAT, AAMDC, AARS2, AASDH, AASDHPPT, AASS, ABAT, ABCA1, ABCA12, ABCA13, ABCA15P, ABCA2, ABCA3, ABCA4, ABCA5,
ABCA6, ABCA7, ABCA8, ABCA9, ABCB1, ABCB10, ABCB11, ABCB4, ABCB5, ABCB6, ABCB7, ABCB8, ABCB9, ABCC1, ABCC10, ABCC11, ABCC12, ABCC13, ABCC2, ABCC3, ABCC5, ABCC9, ABCD1, ABCD1P5, ABCD2,
ABCD3, ABCD4, ABCE1, ABCF1, ABCF2, ABCF3, ABHD1, ABHD10, ABHD11, ABHD12, ABHD12B, ABHD13, ABHD14A, ABHD14B, ABHD15, ABHD16A, ABHD16B, ABHD17A, ABHD17AP1, ABHD17AP3, ABHD17B, ABHD17C, ABHD18, ABHD3, ABHD4,
ABHD6, ABHD8, ABI2, ABL1, ABO, ABRACL, ABRAXAS1, ABTB1, ABTB3, ACAA1, ACAA2, ACACA, ACACB, ACAD10, ACAD11, ACAD8, ACAD9, ACADL, ACADM, ACADS, ACADSB, ACADVL, ACAN, ACAT1, ACAT2,
ACBD5, ACBD7, ACCS, ACE, ACHE, ACO2, ACOD1, ACOT1, ACOT11, ACOT13, ACOT2, ACOT4, ACOT6, ACOT7, ACOT8, ACOT9, ACOX1, ACOX2, ACOX3, ACOXL, ACP2, ACP3, ACP4, ACP5, ACP6,
ACP7, ACRBP, ACSBG2, ACSF2, ACSF3, ACSL1, ACSL4, ACSL5, ACSL6, ACSM1, ACSM2A, ACSM2B, ACSM3, ACSM4, ACSM5, ACSM6, ACSS1, ACSS2, ACSS3, ACTB, ACTL10, ACTMAP, ACTN4, ACTR10, ACTR3B,
ACTR3BP3, ACTR3BP5, ACTR3C, ACTR5, ACTR6, ACTRT3, ACYP1, ADA2, ADAD1, ADAM11, ADAM12, ADAM15, ADAM17, ADAM32, ADAM33, ADAM9, ADAMTS13, ADAMTS16, ADAMTS6, ADAMTS7, ADAMTS9, ADAMTSL4, ADARB2-AS1, ADCK1, ADCK2,
ADCK5, ADCY1, ADCY10, ADCY2, ADCY8, ADD1, ADGRA2, ADGRA3, ADGRB1, ADGRE4P, ADGRG2, ADGRV1, ADHFE1, ADI1, ADIG, ADIRF, ADISSP, ADM2, ADNP, ADNP2, ADORA2A, ADPGK, ADPRH, ADRA2C, ADSL,
ADTRP, AEBP2, AFDN-DT, AFG1L, AFG2A, AFG3L1P, AFG3L2, AFM, AFMID, AGA, AGAP9, AGBL2, AGBL4, AGBL5, AGER, AGFG1, AGL, AGO2, AGPAT1, AGPAT2, AGPAT3, AGPAT4, AGPAT5, AGPS, AGR2,
AGR3, AGT, AGTPBP1, AGTRAP, AGXT, AGXT2, AHCTF1, AHCY, AHI1, AHNAK, AHSP, AICDA, AIDA, AIF1L, AIFM1, AIFM2, AIFM3, AIG1, AIMP2, AIPL1, AIRIM, AK3, AK4, AK4P3, AKAP1,
AKAP14, AKAP17A, AKIP1, AKIRIN2, AKR1A1, AKR1B1, AKR1B10, AKR1B15, AKR1C2, AKR1C4, AKR1C6P, AKR1D1, AKR7A2, AKT2, ALAD, ALAS1, ALAS2, ALB, ALCAM, ALDH18A1, ALDH1A2, ALDH1B1, ALDH1L1, ALDH1L2, ALDH2,
ALDH3A1, ALDH3A2, ALDH3B1, ALDH4A1, ALDH5A1, ALDH6A1, ALDH7A1, ALDH8A1, ALDOA, ALDOB, ALDOC, ALG1, ALG11, ALG12, ALG14, ALG1L1P, ALG1L8P, ALG2, ALG3, ALG5, ALG6, ALG8, ALG9, ALK, ALKBH1,
ALKBH3, ALKBH5, ALKBH7, ALLC, ALMS1P1, ALOX12, ALOX12P2, ALOX15B, ALOX5, ALPG, ALPI, ALPK1, ALPK3, ALPL, ALPP, ALS2CL, AMACR, AMBN, AMD1, AMDHD2, AMELY, AMFR, AMHR2, AMIGO1, AMIGO2,
AMMECR1, AMN, AMOTL2, AMPD1, AMPD2, AMT, AMTN, AMY2B, AMZ2, ANAPC1, ANAPC15, ANAPC16, ANAPC2, ANAPC5, ANAPC7, ANGEL2, ANGPT2, ANGPTL4, ANGPTL8, ANK1, ANKAR, ANKDD1A, ANKFN1, ANKH, ANKK1,
ANKLE1, ANKLE2, ANKRD13D, ANKRD17, ANKRD18A, ANKRD18B, ANKRD20A18P, ANKRD27, ANKRD29, ANKRD30B, ANKRD33B, ANKRD34A, ANKRD34C, ANKRD36, ANKRD36B, ANKRD42, ANKRD55, ANKRD61, ANKS1B, ANO1, ANO10, ANO2, ANO3, ANO4, ANO5,
ANO6, ANO7, ANP32A, ANP32B, ANP32BP1, ANP32CP, ANP32E, ANTXR1, ANTXR2, ANTXRL, ANXA1, ANXA8, ANXA9, AOC1, AOPEP, AP1AR, AP1B1, AP1G1, AP1G2, AP1M1, AP1S1, AP1S2, AP1S3, AP2A1, AP2A2,
AP2B1, AP2M1, AP2S1, AP3B1, AP3B2, AP3D1, AP3M2, AP3S1, AP3S2, AP4B1, AP4E1, AP4M1, AP4S1, AP5B1, AP5M1, AP5S1, AP5Z1, APBB2, APCDD1, APCDD1L, APCS, APH1A, APH1B, APLP1, APLP2,
APMAP, APOA1, APOA4, APOA5, APOB, APOBEC3C, APOBEC3F, APOBEC3G, APOBEC3H, APOBR, APOC3, APOC4, APOL1, APOL4, APOM, APOO, APP, APRG1, APRT, APTX, AQP10, AQP11, AQP3, AQP4, AQP6,
AQP7P2, AQP9, ARAFP2, ARAP1, ARAP2, ARAP3, ARB2A, AREG, ARF1, ARF1P1, ARF2P, ARF3, ARF4, ARF5, ARF6, ARFGAP1, ARFRP1, ARG2, ARHGAP1, ARHGAP11A, ARHGAP11B, ARHGAP22, ARHGAP23, ARHGAP27P1, ARHGAP28,
ARHGAP30, ARHGAP32, ARHGAP33, ARHGAP40, ARHGAP42, ARHGAP5, ARHGAP6, ARHGAP8, ARHGDIG, ARHGEF10L, ARHGEF17, ARHGEF2, ARHGEF26, ARHGEF37, ARHGEF40, ARID1A, ARID2, ARID5A, ARK2C, ARL1, ARL10, ARL13B, ARL14, ARL15, ARL17A,
ARL17B, ARL2BP, ARL3, ARL4C, ARL5A, ARL5B, ARL5C, ARL6, ARL6IP1, ARL6IP1P2, ARL6IP5, ARL6IP6, ARL8B, ARL9, ARLN, ARMC1, ARMC10, ARMC10P1, ARMC12, ARMC5, ARMCX1, ARMCX2, ARMCX3, ARMCX4, ARMCX5,
ARMH3, ARMH4, ARNT2, ARPC3, ARPC4, ARRB1, ARRDC5, ARSA, ARSB, ARSD, ARSF, ARSG, ARSI, ARSJ, ARSK, ARSL, ARV1, AS3MT, ASAH1, ASAH2, ASAH2B, ASAP1-IT1, ASAP3, ASB16-AS1, ASB17,
ASB4, ASCC2, ASCC3, ASIC3, ASIC4, ASL, ASMT, ASMTL, ASNS, ASPG, ASPH, ASPHD1, ASPHD2, ASPM, ASPN, ASPRV1, ASRGL1, ASS1, ASTE1, ASTN1, ASTN2, ASXL2, ASXL3, ATAD1, ATAD2,
ATAD3C, ATAT1, ATF2, ATF4P3, ATF5, ATG12, ATG16L1, ATG16L2, ATG2A, ATG4A, ATG4B, ATG5, ATG9B, ATIC, ATL2, ATL3, ATM, ATOSB, ATP10B, ATP10D, ATP11A, ATP11B, ATP11C, ATP12A, ATP13A1,
ATP13A3, ATP13A5, ATP1A1, ATP1A2, ATP1A3, ATP1A4, ATP1B2, ATP1B3, ATP2A2, ATP2A3, ATP2B1, ATP2B2, ATP2B3, ATP2B4, ATP2C1, ATP2C2, ATP4B, ATP5F1A, ATP5F1B, ATP5F1C, ATP5F1D, ATP5F1E, ATP5IF1, ATP5MC1, ATP5MC3,
ATP5ME, ATP5MF, ATP5MG, ATP5MGL, ATP5MJ, ATP5MK, ATP5PB, ATP5PD, ATP5PF, ATP5PO, ATP6AP1, ATP6AP1L, ATP6AP2, ATP6V0A1, ATP6V0C, ATP6V0D1, ATP6V0D2, ATP6V1A, ATP6V1B1, ATP6V1B2, ATP8A1, ATP8A2, ATP8B1, ATP8B2, ATP8B3,
ATP8B4, ATP9A, ATP9B, ATPAF1, ATPAF2, ATR, ATRAID, ATRN, ATRNL1, ATRX, ATXN10, ATXN2, ATXN2L, ATXN7, AUH, AUP1, AURKC, AVIL, AVL9, AVP, AXIN2, AXL, AZIN1, AZIN2, B2M,
B3GALNT1, B3GALNT2, B3GALT1, B3GALT2, B3GALT4, B3GALT6, B3GAT1, B3GAT2, B3GAT3, B3GLCT, B3GNT1, B3GNT2, B3GNT3, B3GNT4, B3GNT5, B3GNT6, B3GNT7, B3GNT8, B4GALNT1, B4GALNT2, B4GALNT3, B4GALNT4, B4GALT1, B4GALT2, B4GALT3,
B4GALT4, B4GALT6, B4GALT7, BAAT, BABAM2, BACE1, BACE2, BAGE, BAIAP3, BAK1, BANK1, BANP, BATF2, BAX, BAZ1A, BAZ1B, BBC3, BBS1, BBS2, BBS5, BBS7, BBS9, BBX, BCAN, BCAP29,
BCAP31, BCAR1, BCAS3, BCAS4, BCAT2, BCCIP, BCHE, BCKDHA, BCKDHB, BCKDK, BCL2, BCL2L12, BCL2L2, BCL7B, BCL7C, BCO2, BCOR, BCR, BCRP2, BCS1L, BDH1, BDH2, BDNF, BEAN1, BECN2,
BEND4, BEND5, BEND6, BEST1, BEST2, BEST3, BEST4, BET1, BET1L, BGN, BHLHE41, BICRAL, BID, BIK, BIRC6, BIVM, BLID, BLOC1S1, BLOC1S2, BLTP1, BLTP2, BLTP3A, BLVRB, BMP2K, BMPR2,
BMS1P1, BMS1P9, BNIP1, BNIP3, BNIP3L, BNIPL, BOD1, BOLA1, BOLA2, BOLA3, BPHL, BPIFB1, BPNT1, BPY2B, BRAT1, BRCC3, BRD10, BRD9, BRF1, BRF2, BRI3BP, BROX, BRPF3, BRSK2, BRWD1,
BRWD3, BSCL2, BSG, BSND, BSPRY, BST1, BTAF1, BTBD1, BTBD16, BTBD18, BTBD7P1, BTBD9, BTD, BTK, BTLA, BTN1A1, BTN2A1, BTN2A3P, BTN3A1, BTN3A2, BTN3A3, BTNL2, BTNL3, BTNL8, BTNL9,
BUD13, BZW1, C10orf143, C10orf53, C10orf67, C10orf90, C11orf21, C11orf24, C11orf42, C11orf65, C11orf68, C11orf87, C12orf42, C12orf56, C14orf119, C14orf132, C14orf39, C15orf61, C16orf54, C16orf89, C16orf96, C17orf107, C17orf67, C17orf78, C18orf32,
C18orf54, C18orf63, C19orf12, C19orf18, C19orf38, C19orf47, C19orf48P, C1GALT1, C1GALT1C1, C1orf122, C1ORF134, C1orf146, C1orf159, C1orf162, C1orf167, C1orf185, C1orf226, C1orf50, C1orf53, C1orf54, C1orf56, C1orf87, C1QBP, C1QTNF12, C1QTNF3,
C1QTNF8, C1R, C1RL-AS1, C2, C20orf141, C20orf173, C20orf96, C21orf58, C22orf15, C2CD2, C2CD2L, C2CD4A, C2CD4B, C2orf15, C2orf42, C2orf66, C2orf69, C2orf72, C2orf78, C2orf80, C3, C3orf38, C3orf80, C5orf22, C5orf46,
C5orf63, C6orf120, C6orf132, C6orf136, C6orf15, C6orf47, C6orf58, C6orf62, C6orf89, C8G, C8orf58, C8ORF60, C8orf82, C9ORF118, C9orf163, C9orf40, C9orf50, C9orf72, CA12, CA4, CA5B, CA5BP1, CA6, CABCOCO1, CABP1,
CABP4, CABYR, CACNA1A, CACNA1B, CACNA1D, CACNA1E, CACNA1F, CACNA1H, CACNA1I, CACNA2D1, CACNA2D2, CACNA2D3, CACNA2D4, CACNB2, CADM1, CADM2, CADPS2, CALB2, CALCRL, CALHM2, CALHM3, CALHM4, CALHM6, CALN1, CALR,
CALR3, CALU, CALY, CAMKK1, CAMKK2, CAMKMT, CAMSAP1, CAMSAP3, CAMTA1, CAND1, CANT1, CANX, CAP1, CAP2, CAPN10, CAPN11, CAPN13, CAPN2, CAPN3, CAPN8, CAPNS1, CAPSL, CAPZB, CARD10, CARD8,
CARD9, CARF, CARMIL1, CARNMT1, CARNS1, CASC15, CASC2, CASD1, CASKIN1, CASKIN2, CASP12, CASP8AP2, CASP9, CASQ1, CASQ2, CASR, CASS4, CASTOR1, CASTOR3P, CAT, CATSPER1, CATSPER2, CATSPER3, CATSPERB, CATSPERD,
CATSPERE, CATSPERG, CATSPERQ, CAV1, CBARP, CBR1, CBR3, CBR4, CC2D1A, CC2D2A, CCAR2, CCBE1, CCDC102A, CCDC107, CCDC112, CCDC120, CCDC126, CCDC134, CCDC136, CCDC138, CCDC14, CCDC142, CCDC146, CCDC15, CCDC159,
CCDC171, CCDC177, CCDC180, CCDC190, CCDC24, CCDC25, CCDC3, CCDC34, CCDC39, CCDC40, CCDC54, CCDC57, CCDC60, CCDC66, CCDC70, CCDC71, CCDC78, CCDC8, CCDC80, CCDC81, CCDC87, CCDC88A, CCDC88B, CCDC88C, CCDC90B,
CCHCR1, CCL21, CCM2L, CCN4, CCNB1, CCNB1IP1, CCNC, CCNDBP1, CCNE1, CCNJL, CCNK, CCNL1, CCNL2, CCNQ, CCNQP1, CCNYL1, CCNYL2, CCNYL3, CCT3, CCT4, CCT6A, CCT6A2P, CCT6B, CCT8, CCT8L1P,
CCZ1, CCZ1B, CD14, CD160, CD177P1, CD180, CD19, CD1D, CD2, CD200, CD200R1, CD200R1L, CD207, CD209, CD22, CD244, CD24P4, CD274, CD276, CD28, CD300A, CD300E, CD300LB, CD300LF, CD34,
CD4, CD47, CD48, CD52, CD55, CD58, CD6, CD68, CD72, CD81, CD83, CD84, CD86, CD8B, CD9, CD96, CD99, CD99L2, CD99P1, CDAN1, CDC123, CDC14A, CDC14C, CDC16, CDC20B,
CDC34, CDC42BPG, CDC50A, CDC73, CDCA4, CDH1, CDH10, CDH11, CDH12, CDH13, CDH17, CDH19, CDH22, CDH23, CDH24, CDH26, CDH3, CDH5, CDH6, CDH7, CDH9, CDHR1, CDHR2, CDHR3, CDHR5,
CDIPT, CDK1, CDK10, CDK15, CDK19, CDK20, CDK4, CDK5R1, CDK5RAP1, CDKAL1, CDKN1C, CDKN2A, CDKN2AIP, CDO1, CDON, CDR1, CDRT15, CDS1, CDS2, CDSN, CDX1, CDYL, CEACAM1, CEACAM16, CEACAM20,
CEACAM21, CEACAM3, CEACAM5, CEACAM7, CEL, CELA3B, CELF2, CELF3, CELF4, CEMIP, CEMIP2, CENPBD2P, CENPL, CENPM, CENPN, CENPO, CENPP, CENPT, CENPW, CEP131, CEP135, CEP15, CEP170, CEP170B, CEP41,
CEP43, CEP44, CEP78, CEP85L, CEP89, CEP97, CEPT1, CERCAM, CERS1, CERS2, CERS3, CERS5, CERS6, CES1, CES1P1, CES2, CES3, CES4A, CES5A, CETN2, CETP, CFAP119, CFAP141, CFAP144P1, CFAP161,
CFAP20, CFAP20DC, CFAP276, CFAP299, CFAP300, CFAP410, CFAP46, CFAP47, CFAP57, CFAP58, CFAP61, CFAP73, CFAP97D1, CFC1B, CFHR1, CFTR, CGB1, CGGBP1, CGN, CGNL1, CGREF1, CH25H, CHAC1, CHAC2, CHADL,
CHAF1A, CHAT, CHCHD1, CHCHD10, CHCHD2, CHCHD2P6, CHCHD3, CHCHD4, CHCHD6, CHCHD7, CHCT1, CHD1L, CHD9, CHDH, CHI3L1, CHI3L2, CHIA, CHIAP2, CHID1, CHIT1, CHL1, CHMP4A, CHN1, CHPF, CHPF2,
CHPT1, CHRD, CHRNA2, CHST10, CHST11, CHST12, CHST13, CHST14, CHST15, CHST2, CHST3, CHST4, CHST5, CHST6, CHST7, CHST8, CHST9, CHSY1, CHSY3, CHTF8, CHTOP, CIAO1, CIAO2A, CIAO3, CIB1,
CIB4, CIBAR1, CIBAR1-DT, CIC, CICP17, CICP18, CICP26, CIDEA, CIDEB, CIDEC, CILK1, CILP2, CIMAP1B, CIMAP1D, CIMIP2C, CIP2A, CISD1, CISD2, CIZ1, CKAP2, CKAP2L, CKLF, CKMT1A, CKMT2, CKS1B,
CLASP1, CLCA1, CLCA2, CLCA3P, CLCA4, CLCC1, CLCF1, CLCN1, CLCN6, CLCNKB, CLDN12, CLDN17, CLDN23, CLDN24, CLEC11A, CLEC12B, CLEC14A, CLEC16A, CLEC4M, CLGN, CLIP1, CLK2, CLN3, CLN5, CLP1,
CLPB, CLPP, CLPSL2, CLPTM1, CLPTM1L, CLPX, CLRN1, CLRN2, CLRN3, CLSTN1, CLSTN2, CLSTN3, CLTRN, CLU, CLVS1, CLYBL, CMA1, CMAHP, CMAS, CMBL, CMPK1, CMPK2, CMTM1, CMTM2, CMTM4,
CMTM5, CNBD1, CNGA4, CNIH1, CNN2, CNN3, CNNM3, CNOT1, CNOT10, CNOT9, CNP, CNPY2, CNPY3, CNPY4, CNRIP1, CNTD1, CNTN1, CNTN2, CNTN3, CNTN4, CNTN5, CNTN6, CNTNAP1, CNTNAP2, CNTNAP3,
CNTNAP3B, CNTNAP4, CNTNAP5, COA1, COA4, COA8, COBLL1, COG1, COG3, COG4, COG5, COG6, COG7, COG8, COL11A1, COL11A2, COL12A1, COL14A1, COL16A1, COL18A1, COL20A1, COL21A1, COL27A1, COL28A1, COL2A1,
COL3A1, COL4A1, COL4A2, COL4A3, COL4A4, COL4A6, COL5A1, COL5A2, COL6A6, COL8A1, COL9A1, COL9A2, COLCA1, COLEC11, COLGALT1, COLGALT2, COLQ, COMMD9, COMT, COMTD1, COP1, COP1P1, COPB1, COPE, COPG1,
COPG2, COPS6, COPS8, COPZ2, COQ10A, COQ10B, COQ2, COQ3, COQ4, COQ5, COQ6, COQ7, COQ8A, COQ8B, COQ9, CORO2B, COX10, COX11, COX14, COX15, COX16, COX17, COX18, COX4I1, COX4I1P1,
COX5A, COX5B, COX6A1, COX6A2, COX6B1, COX6B1P3, COX6B2, COX6C, COX7A1, COX7A2, COX7A2L, COX7A2P2, COX7B, COX7B2, COX7C, COX8A, COX8C, COXFA4, COXFA4L2, COXFA4L3, CP, CPA6, CPAMD8, CPD, CPE,
CPEB2-DT, CPED1, CPLANE1, CPLANE2, CPLX2, CPM, CPN1, CPN2, CPNE2, CPNE5, CPNE7, CPNE8, CPO, CPOX, CPS1, CPSF4L, CPT1A, CPT1B, CPT1C, CPT2, CPTP, CPVL, CPXM1, CPZ, CR1,
CR1L, CRAMP1, CRAT, CRB2, CRB3, CRBN, CREB3L1, CREG1, CREG2, CRELD1, CRELD2, CRISPLD2, CRLF2, CRLS1, CRNDE, CROT, CRP, CRTAC1, CRTAP, CRTC3, CRY1, CRY2, CRYAA, CRYAB, CRYBA1,
CRYBB1, CRYBB2, CRYBG1, CRYBG2, CRYBG3, CRYGS, CRYL1, CRYZ, CS, CSAD, CSF1, CSF2RB, CSGALNACT1, CSGALNACT2, CSHL1, CSMD1, CSN1S1, CSN1S2AP, CSNK1E, CSNK1G1, CSNK2A1, CSNK2A2, CSNK2A3, CSPG5, CSPP1,
CST11, CST7, CST9, CSTF1, CSTF2, CSTF2T, CSTPP1, CT55, CT83, CTAG2, CTAGE15, CTAGE3P, CTAGE6, CTBP1, CTBS, CTDNEP1, CTDSP1, CTDSPL2, CTHRC1, CTNNAL1, CTNNB1, CTNND2, CTSA, CTSB, CTSC,
CTSD, CTSE, CTSF, CTSH, CTSK, CTSL, CTSO, CTSS, CTSV, CTSW, CTSZ, CUEDC2, CUL4A, CUTA, CUX1, CUX2, CWF19L1, CWH43, CX3CR1, CXCL16, CXorf38, CXorf58, CXorf65, CXorf66, CYB5A,
CYB5B, CYB5D1, CYB5R1, CYB5R2, CYB5R3, CYB5R4, CYBC1, CYBRD1, CYC1, CYCS, CYFIP1, CYLD, CYP11A1, CYP11B1, CYP11B2, CYP17A1, CYP19A1, CYP1A1, CYP1A2, CYP20A1, CYP21A2, CYP24A1, CYP26A1, CYP26B1, CYP27A1,
CYP27B1, CYP27C1, CYP2A13, CYP2A6, CYP2A7, CYP2B6, CYP2B7P, CYP2C18, CYP2C19, CYP2C8, CYP2C9, CYP2D6, CYP2E1, CYP2F1, CYP2J2, CYP2R1, CYP2S1, CYP2U1, CYP2W1, CYP3A4, CYP3A43, CYP3A5, CYP3A7, CYP46A1, CYP4A11,
CYP4A22, CYP4B1, CYP4F11, CYP4F12, CYP4F2, CYP4F22, CYP4F3, CYP4F8, CYP4V2, CYP4X1, CYP51A1, CYP7A1, CYP7B1, CYP8B1, CYRIB, CYYR1, D2HGDH, DAB2IP, DACH1, DACT2, DAG1, DALRD3, DAO, DAOA, DAP3,
DAPK2, DAPL1, DAPP1, DARS2, DAW1, DAZ1, DAZ2, DAZ3, DAZ4, DAZL, DBI, DBR1, DBT, DCAF10, DCAF11, DCAF12, DCAF13, DCAF17, DCAF4L1, DCAF4L2, DCAF6, DCBLD2, DCC, DCD, DCDC2,
DCDC2B, DCHS2, DCK, DCLRE1B, DCLRE1C, DCN, DCP1B, DCPH1, DCPS, DCST1, DCST2, DCTN1, DCTN3, DCTN4, DCUN1D1, DCUN1D2, DCUN1D4, DCX, DCXR, DDAH1, DDC, DDI2, DDIAS, DDO, DDOST,
DDR1, DDRGK1, DDX12P, DDX18, DDX20, DDX24, DDX27, DDX28, DDX39B, DDX43, DDX47, DDX55, DDX59, DDX6, DDX60, DDX60L, DECR1, DECR2, DEF6, DEFB104A, DEFB109B, DEFB124, DEFB129, DEFB135, DEFT1P,
DELEC1, DEMA1, DENND10P1, DENND1B, DENND2D, DENND4A, DENND4B, DENND4C, DENND5B, DENND6A, DENND6B, DEPDC1, DEPDC1B, DEPDC5, DEPDC7, DEPP1, DERA, DERL1, DERL3, DES, DESI1, DESI2, DET1, DEXI, DFFB,
DGAT2L7P, DGCR2, DGCR6, DGKH, DGLUCY, DGUOK, DHDDS, DHFR2, DHH, DHODH, DHPS, DHRS1, DHRS11, DHRS12, DHRS13, DHRS2, DHRS3, DHRS4, DHRS4L2, DHRS7, DHRS7B, DHRS7C, DHRS9, DHRSX, DHTKD1,
DHX30, DHX33, DHX35, DIABLO, DICER1, DIMT1, DIO1, DIO2, DIO3OS, DIP2A, DIP2B, DIPK1A, DIPK1B, DIPK1C, DIPK2A, DIPK2B, DIRAS3, DIS3L, DIS3L2, DISP3, DIXDC1, DKKL1, DLAT, DLD, DLEC1,
DLEU1, DLEU2, DLEU2L, DLEU7, DLG2, DLG4, DLGAP4, DLK1, DLST, DLX2, DMAC1, DMAC2, DMD, DMGDH, DMKN, DMP1, DMWD, DMXL2, DNA2, DNAAF10, DNAAF3, DNAAF4, DNAAF5, DNAAF9, DNAH11,
DNAH14, DNAH17, DNAH5, DNAH6, DNAH7, DNAI1, DNAI4, DNAJA3, DNAJB11, DNAJB13, DNAJB14, DNAJB9, DNAJC1, DNAJC10, DNAJC13, DNAJC14, DNAJC15, DNAJC16, DNAJC19, DNAJC2, DNAJC22, DNAJC25-GNG10, DNAJC28, DNAJC4, DNAJC6,
DNAJC9, DNALI1, DNASE1, DNASE1L2, DNASE1L3, DNASE2, DNASE2B, DNER, DNHD1, DNLZ, DNM1L, DNMT1, DNMT3A, DNPEP, DOCK10, DOCK4, DOCK5, DOCK7, DOCK8, DOCK9, DOK1, DOK3, DOK7, DOLPP1, DONSON,
DOP1A, DOT1L, DPAGT1, DPCD, DPEP1, DPEP2, DPEP3, DPH1, DPH5, DPM1, DPM2, DPM3, DPP10, DPP3, DPP4, DPP6, DPP7, DPP9, DPT, DPY19L1, DPY19L2, DPY19L2P1, DPY19L2P4, DPY19L3, DPY19L4,
DPYSL5, DRAM1, DRAXIN, DRC3, DRC5, DRC7, DRC8, DRGX, DROSHA, DSC1, DSC2, DSC3, DSCAML1, DSCC1, DSE, DSEL, DSG2, DSN1, DSPP, DST, DTD1, DTD2, DTL, DTNBP1, DTX2,
DTX3L, DTYMK, DUOX1, DUS1L, DUSP10, DUSP26, DUSP5P1, DUT, DUX3, DUX4L17, DUXAP9, DYM, DYNC1I2, DYNC1LI2, DYNC2H1, DYNC2I1, DYNC2LI1, DYNLT1, DYNLT2, DYNLT5, DYRK1A, E2F1, E2F3, E2F6, EARS2,
EBAG9, EBF2, EBF3, EBLN1, EBLN2, EBP, EBPL, ECE1, ECEL1P2, ECH1, ECHDC1, ECHDC2, ECHDC3, ECHS1, ECI1, ECI2, ECM1, ECPAS, ECRG4, ECSIT, ECT2, ECT2L, EDC4, EDDM3A, EDDM3B,
EDEM2, EDEM3, EDF1, EDRF1, EEA1, EEF1A1, EEF1A1P11, EEF1A1P12, EEF1A1P5, EEF1AKMT1, EEF1AKMT3, EEF1DP1, EEF1DP5, EEF1E1, EEF1G, EEF2KMT, EFCAB11, EFCAB12, EFCAB3, EFCAB7, EFCAB9, EFHC1, EFHC2, EFHD1, EFR3A,
EFR3B, EFS, EGLN1, EGLN2, EGLN3, EGR3, EHBP1, EHBP1L1, EHD2, EHD4, EHHADH, EHMT2, EI24, EIF1, EIF1B, EIF2A, EIF2AK3, EIF2B5, EIF2D, EIF3B, EIF3F, EIF3FP3, EIF3H, EIF3J, EIF3J-DT,
EIF3L, EIF4A2, EIF4E1B, EIF4G1, EIF4G2, EIF4G3, EIF5, EIF5A, ELAC1, ELAC2, ELAPOR1, ELAVL2, ELAVL3, ELAVL4, ELF2P4, ELFN1, ELFN2, ELMO2, ELN, ELOF1, ELOVL5, ELP2, ELP3, ELP4, ELP5,
EMB, EMC1, EMC10, EMC3, EMC4, EMC6, EMC7, EMC9, EMCN, EMD, EME2, EML1, EML3, EML4, EML5, EML6, EMSY, ENAM, ENDOD1, ENDOG, ENGASE, ENKD1, ENOPH1, ENOSF1, ENOX2,
ENPP4, ENPP5, ENPP6, ENPP7, ENTPD1, ENTPD2, ENTPD3, ENTPD4, ENTPD5, ENTPD6, ENTPD7, ENTPD8, ENTREP3, EOGT, EOLA1, EOLA2, EPB41L4A-AS1, EPB41L4B, EPC1, EPDR1, EPG5, EPHA10, EPHA6, EPHB2, EPHB6,
EPHX1, EPHX2, EPHX3, EPHX4, EPM2A, EPOP, EPRS1, EPS15, EPS8L1, EPS8L2, EPX, EPYC, EQTN, ERAL1, ERAP1, ERAS, ERBB2, ERBB4, ERBIN, ERCC4, ERCC8, ERGIC1, ERGIC2, ERGIC3, ERI2,
ERI3, ERICH3, ERICH6B, ERLEC1, ERLIN1, ERLIN2, ERMARD, ERMP1, ERN1, ERN2, ERO1A, ERO1B, ERP27, ERP29, ERP44, ERRFI1, ERVFRD-1, ERVMER61-1, ERVW-1, ESCO2, ESRP2, ESS2, ESYT1, ESYT2, ETFA,
ETFB, ETFBKMT, ETFDH, ETFRF1, ETHE1, ETNK1, ETNK2, EVA1A, EVC, EVC2, EXD2, EXOG, EXOSC3, EXT1, EXT2, EXTL1, EXTL2, EXTL3, EYA2, F11R, F5, F8, F8A2, FA2H, FAABTP,
FAAH, FAAH2, FAAP20, FAIM, FAM110C, FAM114A1, FAM120A, FAM120AOS, FAM120C, FAM131A, FAM135A, FAM13A-AS1, FAM13C, FAM151A, FAM151B, FAM153A, FAM156A, FAM161A, FAM162A, FAM162B, FAM167B, FAM170B, FAM171A1, FAM171A2, FAM171B,
FAM174A, FAM174B, FAM174C, FAM177A1, FAM180A, FAM180B, FAM181B, FAM184B, FAM185A, FAM187B, FAM193A, FAM194C, FAM201A, FAM201B, FAM209A, FAM209B, FAM20B, FAM20C, FAM215B, FAM216A, FAM216B, FAM218A, FAM220A, FAM221A, FAM222A,
FAM222B, FAM223A, FAM227B, FAM230B, FAM234B, FAM241A, FAM27D1, FAM27E2, FAM30A, FAM3A, FAM3B, FAM3C, FAM3D, FAM43B, FAM47C, FAM78A, FAM78B, FAM86B2, FAM86B3P, FAM86C1P, FAM86C2P, FAM86FP, FAM87B, FAM89A, FAM89B,
FAM90A18, FAM91A1, FAM99A, FAM9A, FAM9C, FANCF, FANCG, FANCL, FAR1, FAR2, FAR2P1, FARS2, FAS, FASN, FASTKD1, FASTKD3, FASTKD4, FASTKD5, FAT1, FAT3, FAXC, FAXDC2, FBLL1, FBLN1, FBLN2,
FBN1, FBN3, FBRS, FBRSL1, FBXL21P, FBXO21, FBXO25, FBXO32, FBXO41, FBXO44, FBXW2, FCAMR, FCAR, FCER1A, FCGBP, FCGR1A, FCGR1BP, FCGR2B, FCGR2C, FCGR3A, FCGR3B, FCHSD1, FCN1, FCRL1, FCRL2,
FCRL3, FCRL4, FCRL5, FCRL6, FCRLA, FCRLB, FDCSP, FDPS, FDX1, FDX2, FDXR, FECH, FEM1C, FEN1P1, FER1L5, FERD3L, FERMT1, FETUB, FGA, FGF20, FGF5, FGFR1, FGFR2, FGFR3, FGFR4,
FGFRL1, FGGY, FGL1, FH, FHAD1, FHIP1B, FHIP2A, FHIP2B, FIBCD1, FIBIN, FIBP, FICD, FIG4, FIGLA, FIGNL1, FIP1L1, FIRRM, FITM1, FITM2, FJX1, FKBP10, FKBP11, FKBP1A, FKBP1C, FKBP2,
FKBP7, FKBP9, FKRP, FKTN, FLACC1, FLAD1, FLCN, FLJ20712, FLJ31945, FLJ38894, FLJ39080, FLJ43681, FLJ45872, FLJ46875, FLNA, FLRT1, FLT1, FLT3, FLT3LG, FLVCR1, FLVCR2, FLYWCH1, FMC1-LUC7L2, FMN2, FMNL2,
FMO1, FMO3, FMO4, FMO5, FMO6P, FMO9P, FN1, FN3KRP, FNDC1, FNDC11, FNDC3A, FNIP1, FNTA, FOCAD, FOLH1, FOLR2, FOXK2, FOXP2, FOXR1, FOXRED1, FOXRED2, FPGS, FRAS1, FREM1, FREM2,
FREM3, FRMD3, FRMD4A, FRMD4B, FRMD5, FRMD6, FRMD8, FRMPD2, FRRS1L, FRY, FRYL, FSBP, FSCN2, FSHR, FSTL4, FSTL5, FTCDNL1, FTSJ3, FUBP3, FUCA1, FUCA2, FUNDC1, FUNDC2, FUOM, FURIN,
FUT2, FUT3, FUT4, FUT5, FUT6, FUT7, FUT8, FUT9, FUZ, FXN, FXYD5, FYRD1, FZD5, G6PC2, G6PD, GAA, GAB4, GABARAPL1, GABARAPL2, GABARAPL3, GABRA2, GABRB3, GABRD, GABRQ, GABRR3,
GAD1, GAD2, GADD45GIP1, GADL1, GAK, GAL3ST1, GAL3ST2, GAL3ST3, GAL3ST4, GALC, GALE, GALNS, GALNT1, GALNT10, GALNT11, GALNT12, GALNT13, GALNT14, GALNT15, GALNT16, GALNT17, GALNT18, GALNT2, GALNT3, GALNT5,
GALNT6, GALNT7, GALNT8, GALNT9, GALNTL5, GALNTL6, GAMT, GANAB, GAPDH, GAPDHS, GAPT, GAREM1, GARIN1A, GARIN1B, GARIN5B, GARNL3, GARS1, GART, GAS1, GAS2, GAS6, GAS6-AS1, GASK1A, GASK1B, GATB,
GATD1, GATD3, GATM, GBA1, GBA2, GBA3, GBE1, GBGT1, GBP6, GCAT, GCC1, GCDH, GCG, GCLM, GCN1, GCNT1, GCNT2, GCNT4, GCNT7, GCOM1, GCSH, GDA, GDAP1L1, GDI2, GDNF,
GDPD2, GDPGP1, GEMIN2, GEMIN4, GEMIN8, GET1, GET4, GFAP, GFM1, GFOD1, GFOD2, GFPT1, GFRA3, GFUS, GGA1, GGA2, GGA3, GGACT, GGCX, GGH, GGN, GGPS1, GGT2P, GGT4P, GGT5
